X-linked deafness 7
Mus musculus, Alliance of Genome Resources disease annotations

An X-linked nonsyndromic deafness characterized by congenital, bilateral, mixed or conductive hearing loss and other ear anomalies that has material basis in homozygous or hemizygous mutation in the GPRASP2 gene on chromosome Xq22.1.

Identifier: DOID:0111738
Synonyms: DFNX7; GPRASP2-RELATED CONDITION; X-linked external auditory canal atresia-dilated internal auditory canal-facial dysmorphism syndrome
Parent terms: is a X-linked nonsyndromic deafness
Evidence codes: IEA electronic annotation

Associated genes (1):
- Gprasp2 (G protein-coupled receptor associated sorting protein 2): implicated via orthology, IEA based on GPRASP2 (Hsa)
